# positive regulation of ER to Golgi vesicle-mediated transport

Organism: Gallus gallus
Source: Gene Ontology annotations
Aspect: biological process
Evidence codes: IEA electronic annotation

Any process that activates or increases the frequency, rate or extent of ER to Golgi vesicle-mediated transport.

Genes annotated directly (3):
- TBC1D20 (TBC1 domain family member 20): involved in, IEA
- SORL1 (sortilin related receptor 1): involved in, IEA
- STX18 (syntaxin 18): involved in, IEA

Identifier: GO:1902953
Synonyms: positive regulation of endoplasmic reticulum to Golgi transport; positive regulation of endoplasmic reticulum to Golgi vesicle-mediated transport; positive regulation of ER to Golgi transport; positive regulation of rough endoplasmic reticulum to cis-Golgi transport; positive regulation of rough endoplasmic reticulum to cis-Golgi vesicle-mediated transport; positive regulation of rough ER to cis-Golgi transport
Parent terms: is a positive regulation of intracellular transport; is a regulation of ER to Golgi vesicle-mediated transport
Regulates: positively regulates endoplasmic reticulum to Golgi vesicle-mediated transport
